Organism: Mus musculus
Source: Alliance of Genome Resources disease annotations
Evidence codes: IEA electronic annotation

Associated genes (1):
- Mthfd1 (methylenetetrahydrofolate dehydrogenase (NADP+ dependent), methenyltetrahydrofolate cyclohydrolase, formyltetrahydrofolate synthase): implicated via orthology, IEA based on MTHFD1 (Hsa)

Disease: combined immunodeficiency and megaloblastic anemia with or without hyperhomocysteinemia
A vitamin metabolic disorder characterized by combined immunodeficiency, megaloblastic anemia, and variable additional phenotypes including hyperhomocysteinemia, hemolytic uremic syndrome, macrocytosis, epilepsy, hearing loss, retinopathy, mildly impaired intellectual development, lymphopenia involving all subsets, and low T-cell receptor excision circles that has material basis in compound heterozygous mutation in the MTHFD1 gene on chromosome 14q23.
Identifier: DOID:0070742
Synonyms: CIMAH; methylenetetrahydrofolate dehydrogenase 1 deficiency; MTHFD1 deficiency
Parent terms: is a vitamin metabolic disorder; is a autosomal recessive disease; is a combined immunodeficiency; is a megaloblastic anemia
